# Medial flaring of the eyebrow

Organism: Homo sapiens
Source: DisGeNET, all sources
Class: Finding

Score 0.1 to 0.3 (28):
- BBS1 (Bardet-Biedl syndrome 1)
- BBS2 (Bardet-Biedl syndrome 2)
- BBS4 (Bardet-Biedl syndrome 4)
- ELN (elastin)
- KMT2A (lysine methyltransferase 2A)
- NPHP1 (nephrocystin 1)
- MKKS (MKKS centrosomal shuttling protein)
- SDCCAG8 (SHH signaling and ciliogenesis regulator SDCCAG8)
- IFT27 (intraflagellar transport 27)
- TRIM32 (tripartite motif containing 32)
- SIN3A (SIN3 transcription regulator family member A)
- IFT172 (intraflagellar transport 172)
- BBS9 (Bardet-Biedl syndrome 9)
- WDPCP (WD repeat containing planar cell polarity effector)
- MLXIPL (MLX interacting protein like)
- LZTFL1 (leucine zipper transcription factor like 1)
- APTX (aprataxin)
- MKS1 (MKS transition zone complex subunit 1)
- BBS7 (Bardet-Biedl syndrome 7)
- BBS10 (Bardet-Biedl syndrome 10)
- CEP290 (centrosomal protein 290)
- ARL6 (ARF like GTPase 6)
- BBIP1 (BBSome interacting protein 1)
- TTC8 (tetratricopeptide repeat domain 8)
- BBS5 (Bardet-Biedl syndrome 5)
- CFAP418 (cilia and flagella associated protein 418)
- AFG2A (AAA ATPase AFG2A)
- BBS12 (Bardet-Biedl syndrome 12)

UMLS: C1844562
